positive regulation of blood-brain barrier permeability
Rattus norvegicus, Gene Ontology annotations

Any process that increases blood-brain barrier permeability, the quality of the blood-brain barrier that allows for a controlled passage of substances (e.g. macromolecules, small molecules, ions) into and out of the brain.

Identifier: GO:1905605
Synonyms: positive regulation of BBB permeability; positive regulation of blood/brain barrier permeability; up-regulation of BBB permeability; up-regulation of blood-brain barrier permeability; up-regulation of blood/brain barrier permeability; upregulation of BBB permeability
Parent terms: is a positive regulation of vascular permeability; is a regulation of blood-brain barrier permeability
Aspect: biological process
Evidence codes: IBA biological aspect of ancestor; ISO sequence orthology

Genes annotated directly (4):
- Angpt1 (angiopoietin 1): involved in, ISO
- Tjp2 (tight junction protein 2): involved in, ISO
- Ocln (occludin): involved in, ISO
- Tjp1 (tight junction protein 1): involved in, IBA; ISO
